Disease: Solitary Myofibromatosis
Species: Homo sapiens
Database: DisGeNET, all sources
UMLS: C1368237
Class: Neoplastic Process

Score below 0.1, mostly text-mined (11):
- PDGFRB (platelet derived growth factor receptor beta)
- CD34 (CD34 molecule)
- RELA (RELA proto-oncogene, NF-kB subunit)
- SRF (serum response factor)
- ACTB (actin beta)
- ACVRL1 (activin A receptor like type 1)
- CALD1 (caldesmon 1)
- CTNNB1 (catenin beta 1)
- DES (desmin)
- SLPI (secretory leukocyte peptidase inhibitor)
- VIM (vimentin)
